Disease: Jackson-Weiss syndrome
Species: Mus musculus
Database: Alliance of Genome Resources disease annotations
Description: A syndrome characterized by craniosynostosis, midfacial hypoplasia, and foot malformations that has material basis in heterozygous mutation in the FGFR2 gene on chromosome 10q26.13.
Identifier: DOID:0111337
Synonyms: acrocephalosyndactyly Jackson Weiss type; craniosynostosis, midfacial hypoplasia, and foot abnormalities; craniosynostosis-midfacial hypoplasia-foot abnormalities syndrome; enlarged great toes and craniofacial abnormalities; JWS
Parent terms: is a autosomal recessive disease; is a syndrome; is a craniosynostosis; is a Congenital Foot Deformities
Evidence codes: IEA electronic annotation

Associated genes (2):
- Fgfr1 (fibroblast growth factor receptor 1): implicated via orthology, IEA based on FGFR1 (Hsa)
- Fgfr2 (fibroblast growth factor receptor 2): implicated via orthology, IEA based on FGFR2 (Hsa)
